Organism: Homo sapiens
Source: Harmonizome dataset ENCODE Transcription Factor Binding Site Profiles
Set type: transcription factor binding site profile
Association: gene-transcription factor binding site profile associations by binding of transcription factor near transcription start site of gene in cell line
Measurement: transcription factor DNA-binding by ChIP-seq

Genes (2164):
ARK2N, ACP2, EIF2B5, ACER3, ALG10B, CENPS, ATP5ME, GALNT18, CCDC18, CSRP2, EDN1, BATF3, ATOSB, C1orf174, FOXM1, AP1S3, CRIPT, IL40, FKBP7, ARPC5, FAM217B, CCDC8, GGT7, BTD, GAA,
ELAVL3, C1orf141, ELP6, ACVR2A, ESPN, ACY1, CPE, ARL4A, CDK13, VCF2, DDX46, C11orf86, AGA, GGA1, FLJ45513, EXD1, EEF1D, FADS1, ERBB3, CHAMP1, REX1BD, APPL2, C6orf89, CREB3L4, BATF2,
ACO1, DDX18, ARID4B, ATXN2L, FCN3, ANGPTL4, FAM124A, FSIP2, CFTR, DGAT1, FAM199X, DENND3, CDC25B, COMTD1, FTCDNL1, AACS, ANXA2P2, CAMKK2, GRK2, ANGPT1, DTWD1, ANKRD63, CISH, CCDC144A, ARPC1A,
C4orf46, CSF3, CD22, ACTR1A, DNASE1, CA13, DCAF15, DNMT3B, BMP1, DLG5, C11orf16, ADRA2C, ESF1, B3GALT4, DCTN1, VMA22, ANP32B, CSNK2A2, EPO, FNDC8, A2ML1, CAPRIN2, CEMIP, FBXO17, ADAMTS4,
CRY2, ARID2, CHRM1, CCR10, DALRD3, ECI1, COX11, ENDOD1, CEBPE, OTULINL, GATA2, EIF2S1, C17orf100, CD24, CCDC73, CLASP2, COL26A1, ARSK, FBLN1, COL5A1, C20orf96, FAM47E-STBD1, BPGM, CDK20, AQP3,
CCDC24, ANGPT2, CD14, C2CD3, DPH1, COX20, D2HGDH, DDX47, LRRC8C-DT, FGFRL1, LINC02872, CDH4, CTCF, FRMD4B, CSF1R, DIAPH1, ABHD8, CFAP90, BRK1, BACE2, CETN4P, CEBPA, ARHGDIA, FAM32A, ALOX12P2,
CTTNBP2NL, CENPH, DNMBP, CPNE4, ABHD3, FABP6, C8G, AADAT, DUSP7, ADAMTSL4, GDPGP1, FBXO34, CPED1, BDH2, COLEC11, DCAF5, DLEC1, GEMIN4, ARG2, CEBPD, ALG3, ANXA7, ADRB3, ANKMY1, CNDP2,
ACOT2, EDAR, ANKRD19P, EPHX1, ALKAL2, AFP, CAPSL, GBX1, GKAP1, SMIM29, EGR3, BORCS6, NIBAN1, DDX31, FANCI, FBXO16, CRELD1, FBXO47, B4GALT4, ARMCX5-GPRASP2, CFP, FLJ42351, ART4, GCFC2, CHST7,
CPNE8, BCO2, C19orf12, ATG2A, NCBP3, BCAP29, FHIP2A, ECE2, COL27A1, GLMN, ADRM1, AP5S1, BCRP2, EXPH5, ENKD1, GINM1, CC2D2B, CAAP1, ACAA1, AK3, ERLIN2, CNOT11, FGF14-IT1, CARINH, FAM78B,
ELL, CLGN, ANKK1, GDNF, MISO1, CCNL1, EVC, DMTN, ARAP1, BCR, CACYBP, ALG9, DCTN6, DHTKD1, ARL2-SNX15, GGCX, DGKE, COL21A1, CFAP20, ANKRD30BL, CMTM4, BANF1, GADD45G, ADSL, EME2,
EPN3, ARSI, EPS8L2, FRAT2, COX8A, DEK, ESPL1, DUSP28, GFI1B, GALNT11, AFMID, FIBIN, DEFB121, DRC12, AOX1, ELF5, FRMD5, DDX42, ARHGAP26, EPHX3, FFAR1, CLSTN2, MIX23, AIP, CIAO1,
FERMT2, AGO2, CENPS-CORT, RPP38-DT, MTNAP1, FANCF, CMSS1, DEPDC1, GH1, BCL7C, CORO1C, CFAP58, FITM2, DENND6B, FAM201A, CD164, DOCK6, CDKN2B, AXIN1, EIF1, BMPR2, ANAPC10, CFAP206, COL9A2, GATAD1,
GLI3, AQP7P1, CDC42EP1, FBXO46, COL23A1, CYB5R1, CDK11B, GGTLC2, EOMES, ERC1, CYSTM1, ARMC10, BMPR1A, CXADR, ASB8, CMTM8, DYNC2H1, GAS1, CDK5RAP3, AP1AR, ADRA1D, BYSL, ANXA5, CHPT1, EGR1,
CMPK1, KNL1, ATP9B, CASC2, BLOC1S4, BRWD1, DLX2, EPC1, NALF1, FAM106C, MINDY1, ADK, FBXO31, EHD2, CDON, FJX1, CDC34, FGF1, AGAP1, ACADVL, COG8, AP3M1, DIPK2A, ASPHD1, DSEL,
CCND3, ELOVL1, CLTB, ELF3, FGF18, F2R, PRXL2C, BTG1, FZD7, CCZ1B, CDH11, E2F2, DESI2, ATXN3, AFTPH, CDCA3, FUCA2, DDX21, ADSS1, C16orf95, ANKS6, EP300, CAMK4, DGAT2, FAM220A,
CHCHD10, ASF1B, ALDH1A2, CD6, FNTB, GDPD5, ABHD17C, BCLAF1, AVIL, AASS, BPI, LINC02210, ENC1, BICD1, F5, ZNF22-AS1, GDPD3, CFL1P1, BGN, CLDN11, TRMO, CMAHP, FOXD2, GABPB2, CNPY4,
BECN1, DYRK3, CHTF18, ANKRD20A4P, DUSP13B, BTN2A3P, GBX2, LINC02913, DNTTIP1, CKLF-CMTM1, CHCHD6, ADRA2B, DGKH, FAF1, ACTR8, GINS4, FOXC2, EPB41L4A, ATP2B4, CDC40, COPZ1, FMOD, ANXA11, ERCC5, CEP20,
ERICH6, CISD3, BBS12, CDH22, FIBP, ATAD2B, CPSF7, DPP3, FCHSD2, ABLIM3, CNTNAP1, ANKRD36, ARSA, DEPDC1B, CFAP276, FAXDC2, FOXO1, ABCC4, BTBD18, C1RL-AS1, ABCA15P, CST9, ANKRD42, CLOCK, COXFA4L3,
CCDC63, FRG1BP, CHMP5, GGNBP2, CTR9, ANKRD18DP, ALDH7A1, CADPS2, DKK2, CXCL3, ARL6, ATP5F1D, AGMAT, COL20A1, CMKLR1, AP2M1, ATN1, GAMT, CCNYL1, EXT1, DNLZ, ARPC3, ATPAF2, ADRA1B, CDK11A,
ATP8B3, CDC20, CAV1, ALPK3, DDX52, BCDIN3D, CDC37, FXR2, EWSAT1, GDF7, EVA1C, BIRC7, FAM204A, DAGLA, CD38, CRH, ACVR1, ABCA3, PABIR1, BNC2, GDF1, GAS2L1, FGD6, DDIAS, TSLIG3C,
CRIM1, BBS10, CCL27, CHAC2, AHCY, CITED2, DMAC2L, ANKLE1, CYP20A1, ANKRD6, CHDH, POLR1G, DDHD1, FRA10AC1, CASP10, CLUL1, GASK1B, DCAF12, AHNAK, AGFG1, DDX5, EIF2S3, CHSY3, C1QL3, FRS2,
ELFN1, EML3, CLCF1, EDEM2, ACBD5, ARHGAP27, CRY1, CA11, RETREG2, AZIN1, FRMPD4, C11orf24, MTRES1, CHCT1, ATP5MC2, CSK, COPS4, CDH2, TAFA2, GDPD1, CLIC4, FAAP100, ABCF3, TSLIG3B, DTWD2,
CLDN6, ARHGAP19, ACTR1B, INSYN2B, B3GNT9, ABCD4, ALG13, ECSIT, EYA1, ADAM12, FAM3C, DPF2, FAM53B, DRD3, ATP6V1G2, COX14, BRCA1, GABRB1, PHETA2, DPH2, DYRK2, CAPN7, ALDH1B1, LRATD1, CAMTA2,
AZI2, GATA6, ELOVL4, BACC1, C2orf42, ESRP1, FSAF1, G3BP1, CENPA, BOLL, FOXQ1, GHITM, AHSG, EEF2K, CEACAM6, ABI1, CCNL2, CBX4, CHAF1A, DCLRE1B, AP2A2, BCL2L1, CXCL17, CD47, CDCA8,
C9orf163, FNDC1, ATXN7L1, CCDC38, ATP6V1G1, CDK8, EP400, GBE1, GIPC3, DLX3, CHSY1, CFLAR-AS1, CYP51A1, AKAP1, FLII, FIMP1, CTPS1, ARL5C, CFAP299, GALNS, CEP135, FLJ33534, DEAF1, ASB9P1, ACRV1,
DTD1, BCL11A, COL16A1, AKR1C2, CNEP1R1, SAXO5, ABHD14B, DHX8, FXYD5, CBLL1, GOLM2, EPHA1, CORIN, AQR, CFD, FBXL13, DOP1A, COLCA1, CCS, CCDC144CP, BCAS4, FLJ42393, CASP8, BTC, CBX2,
CASKIN2, CITED4, CRK, CTNNA3, AAA1, CCDC97, ANKRD33, ADAP1, CIAO2A, CD160, PIERCE1, ARMCX5, CARD6, B4GALT6, CCDC71L, ALDH3A2, BCL11B, ARV1, CAPN5, SOFU1, C17orf58, DIPK1A, CTNNB1, AJAP1, VEGFD,
BBIP1, APBA3, AXIN2, ARHGEF1, CACNB3, BCAT2, LIAT1, TLE5, CERS1, ADAMTS3, ETFDH, CEP85, EPC2, EPB41L4B, CHMP4A, GBA1, CCNG2, ADCK1, CDAN1, GCAT, EIF1AD, CKLF, DDX6, FAM66B, FAM89B,
FGFR4, WHRN, APOE, COX6C, EGLN2, ANO6, CPNE7, EPHB4, BRPF3, ACTN1, CDK10, CRABP2, FAM151B, APMAP, FRMD3, AURKAIP1, LINC02389, ATXN7L3B, FADS2, EIF3F, ARIH2OS, ABCA17P, C9orf40, CGB2, CNKSR3,
FAM215A, DOCK9, CDC42BPB, AMPD3, ANKRD18B, DUSP1, COL1A2, AGBL5, FNDC3A, COL6A2, SACK1H, FLI1, COQ10A, ARSJ, EIF2D, CHST12, MIDEAS, GLIS2, COIL, CNOT3, EHD3, CDC42EP2, ATP7A, GGPS1, C1QL4,
CYB561D1, STUM, CREB1, ADGRE2, ARIH1, CFAP298, CCZ1, DTL, CCDC47, EBF2, ANKRD52, CCBE1, DNM2, DENND2C, AKAP5, ADAMTS17, ALKBH8, CCDC28A, ERMARD, ADCK5, ACTL10, SACK1D, FAT4, ACSM1, CCER1,
FBXO6, GGACT, DAZAP1, CARS1, BOD1, DYNLL1, BMP4, ABTB2, C1orf35, CTSA, BNIP2, EGFEM1P, FYTTD1, BRI3, INTS15, CD300LG, FTSJ1, COG3, AIG1, ARL6IP6, CYP46A1, FERMT3, CHD5, FARP1, API5,
CALCB, GCG, CLYBL, CEBPB, CUL4A, CDC42SE1, ADAMTS10, AGBL1, FAT1, ETFB, ATAD2, EIF1B, FLJ21408, CHRNE, MIR646HG, GFI1, DLEU1, DIP2B, C5orf63, ERI2, COPS7B, C16orf86, CTRL, APLF, E2F3,
FXR1, ALKBH1, CHD9, FANK1, CREB5, ESCO1, EPHA4, ADORA2B, DOK2, FUNDC1, E2F1, ANKRD39, CLDN1, CAMK2N1, EFR3B, CACHD1, MAIP1, CCDC124, CD209, BRWD1-AS1, COL12A1, FHOD3, FAM149B1, CHP1, ACVR1C,
FBXO30, CKB, IFT38, NHSL1-AS1, COL8A2, ETV7, ADAM17, FST, DNAAF3, AEBP1, ACOT7, FUCA1, CREBL2, DUSP4, FAM225B, CUTA, ADAP2, BCAT1, FOXA1, AGTPBP1, DARS2, FAS-AS1, DACT3, ATP6V1F, CNOT6L,
MIR1915HG, COX6A1, FGF8, NIPSNAP2, FKSG29, CRIP1, ANKRD65, CCR5, DNAJB2, CREBRF, CERS5, DPYSL5, CHEK1, GDF6, CHD7, CNOT4, GABBR2, SPACDR, AZGP1P1, CNIH1, FBXO11, ZFTA, ATOSA, FAM20A, ARHGAP29,
ABHD15, ACBD3, ESR2, FAM131C, CPT2, BRMS1L, ALDH16A1, CLSPN, DOCK8, FGF2, DAPK1, B4GALNT1, FAM193B, EPB41L4A-AS1, EGOT, PPP3CA-DT, BDKRB1, CBFB, FBXW5, LINC02716, ADAMTS15, ARFIP1, ACTR6, EIF5, CDKL4,
ATG12, FLNA, ATG101, DAAM2, RBIS, AKR1B1, CSRP1, CARNMT1, B3GAT3, FIBCD1, EPPIN-WFDC6, ALDH2, CDKN2A, ACCS, BAZ1B, ARHGEF17, CFAP97D1, FAM133B, COMMD2, CASP7, LINC02875, DIRAS2, ANKRD10, CRCP, ADRA2A,
CDCA4, COX7B, ALKBH2, CCT2, ANKRD2, CDC73, CHST2, DUSP16, ALMS1, DUSP14, FERMT1, CPZ, EPHA6, CYB5D1, FOXN2, CIROZ, ARMCX6, CPS1-IT1, VSIR, CASP6, COCH, ABHD4, ARHGEF2, GFM2, RIGI,
DNAH10, ANGEL1, INSYN2A, C12orf42, DCTPP1, CLDN2, CYB561D2, CCDC144BP, ARID5A, LINC03040, ESYT1, CNTNAP5, GEMIN7, BRSK2, BIRC2, CREM, ALDH3B1, RIPOR3, CENPM, CHEK2, GAPDH, ADM5, DNPH1, APBB2, CDH13,
FAS, FLJ44511, AGRN, CPSF1, ARID5B, ADAM30, GEM, CCDC92, ATF7IP, EOLA2, AP3S1, CTDSPL2, EMID1, ARHGAP6, EFCAB10, NIBAN2, CDADC1, AAMDC, ANTKMT, FRMD6-AS1, CNOT7, BCL6B, DUSP23, CLPB, GATAD2B,
TSLIG3A, ATXN1, GPAT4, DET1, AP1G2, GLB1L3, DDR2, DRD1, DCXR, C18orf54, FLJ16779, XTBD1, ABCC10, ASF1A, ENTPD6, EFNB1, CDK3, ADAMTSL2, CYP27B1, DNPEP, CCDC175, AADACL4, MYG1, CNNM2, CGB1,
AVPR1A, EFEMP2, CEACAM8, AAAS, DDIT4, FKBP8, DPH6, GFM1, CABCOCO1, CC2D1B, AGPS, ANXA4, CADM1, CNNM4, YWHAH-AS1, FKBP11, CCDC159, GDAP2, ECHDC2, C1orf115, ACAD10, EIF4E2, C3orf49, ELP2, ALDH5A1,
ASAP2, DDAH1, CRLF3, ASNSD1, CYP1B1, COL4A2, FAM194C, AMDHD1, CXCL12, ODAPH, CRIP3, GGH, ABTB3, CASKIN1, EPHB6, BTBD19, CEP120, E4F1, ATP1B1, FGFR1, CGB7, CDC42EP4, CRYBB2P1, CATSPERG, BLOC1S1,
ADISSP, CEBPG, TEX55, DCLRE1C, BCAM, CBLC, FUBP1, DUSP5, CT62, UTP25, CTXN1, ACYP2, CDKN1C, CENPB, GCLC, AVPI1, DOCK8-AS1, BNIP1, LINC02908, ANKAR, FMC1, ATG13, DKK1, ANO3, ADAM19,
ADIRF, ARHGAP40, ESS2, TASOR2, EPHB1, C3orf36, C1orf54, APOL2, HDHD5, CAND1, FAHD2A, ARHGAP42, B3GLCT, C1orf56, SGF29, C1orf50, CEP126, POFUT3, DCAF13, ASAP1, C15orf61, CYB5R4, FTX, EID2B, EFCAB13,
CHRNA5, FAM241A, CSMD3, APOB, DENND4B, CBS, CABLES2, DOCK3, C1QTNF1, FAM162A, CDX1, CELSR3, CADPS, C1R, DNM1L, ADCY1, CUL5, ERCC4, FAM43A, FAM76A, EXD3, FAM13B, EIF4EBP3, DDX3X, ACBD7,
AKR1B15, C7orf57, ACAD11, ERMP1, COL1A1, C1S, APLP2, CD8A, CCDC127, EXOSC2, AJUBA, CSTF3, FGFBP3, BUB1, EIF3J, CCL1, EIF3G, CDK14, BLVRB, GLA, AGO1, GALNT14, FXYD3, CCDC39, ELFN2,
GAD1, COX15, DPYSL3, CBX6, B3GALT6, CACNA1S, EXT2, FAM225A, AFAP1L2, FXN, FASN, DYNC1LI2, BHMT, BIRC3, ZBED11, BBS9, EML6, AMIGO2, ADAMTS9, BAG2, ARHGEF12, AP4B1, DDX10, FMO5, EPCIP-AS1,
CYTH4, DBIL5P, ANKFY1, CDYL2, CCDC149, ODAD1, COG6, ABCC3, DERA, CCNT1, GCLM, GBA1LP, FEM1A, CRBN, BRAT1, DPP9, FLJ36777, ATP6V1A, CCNK, INKA1, FEM1B, ATP5F1E, ALDH9A1, CTIF, EIF2B2,
GANAB, TENT5A, DHRS7, ANGPTL5, CFLAR, CCPG1, ASTL, ASNS, EGR2, DLL4, ATP9A, DNAJC6, ATP5MC3, CDC7, FLRT2, ADORA1, COL13A1, CARD8, COL8A1, CEP57, DKKL1, FGF7, CYB561, ADAMTS1, C1QBP,
HROB, DECR2, GGT6, EPHA5, B2M, FAM161B, CAPN15, ELN, ARAF, EHBP1L1, ELMO2, GALT, CAMK2D, BLOC1S1-RDH5, CASD1, DPY19L1, CELF5, RAB5IF, ADGRG6, CMIP, EMILIN1, EFNA4, ACHE, AIPL1, ANXA6,
BRD8, EPN2, FRG1, CDC37L1, GLIPR1L2, FGF19, BPIFA2, FOXF1, ERAP1, DNAJB8-AS1, ACAT1, EPHA2, ERP29, CREB3L1, CEP162, BDP1, GAL3ST4, CLIP3, ARID1A, ANKRD44, COL14A1, CNNM3, CDKN2C, APOBEC3B, FAM171A2,
FDXACB1, FNDC3B, CFAP410, FAR1, FOXA2, CAMTA1, CCNI2, ANKRD46, CES4A, C1QC, FOXL2, CDKN2D, TIMCC, BIK, CCDC90B, COL4A1, CCN2, ANKRD18A, FAM216A, FUZ, CCDC137, ABHD14A-ACY1, APBA2, ANTXR1, AP3M2,
ANK3, ATP6V0CP3, POPDC1, EXOG, ALS2CL, ELL2, BICDL3P, AP4E1, FDPS, CCDC184, ADPGK, CCDC150, AIRIM, GABRA5, BBS5, CLIP1, FGFBP2, DHX35, DNAAF9, CCDC144NL, CHUK, ADPRM, BANP, CLTA, BAZ2A,
B3GAT2, DRC8, C19orf25, ATF1, DDOST, DCTD, COL11A1, CCDC88A, CYP2A6, DHRS4-AS1, FAM171A1, GATA3, AHCYL1, TEDC1, CIMIP5, FLNB, FZD5, DTX2, APOA5, ALKBH4, C1orf220, CEP350, GLIPR1L1, GATM, BRIX1,
PRMT2IP, BOD1L1, BACE1, FLJ25758, COPS8, CHRND, DOC2GP, C1orf52, LINC02870, ATP6V1D, DLK2, AGAP3, COQ6, CHD1L, CALB2, ARRB1, ATL2, DDX55, GID4, BUB3, ABHD6, ACBD4, ODAD3, ARHGAP10, EPPIN,
ADAMTS19, TMEM266, EPRS1, FXYD7, FAM111A, CRB2, DACT1, CCNDBP1, ENDOG, EXO1, AGT, DHODH, DHRS4L1, BMPER, GALNT13, CALR, CILP, CHRNA1, CRKL, BCL2L11, ACSS2, CCDC148, CMPK2, ADAMTS16, CENPL,
CCDC85B, GAREM2, CTBP2, CBLN3, CORO2A, FOXA3, GADD45B, ALPL, CYP4V2, ABHD14A, EYA3, DTX4, CFAP52, ANKH, RETREG3, CLN3, CCDC66, CDC42BPA, DUSP10, EAF1, C2orf81, GDPD2, CARM1, DAB2, DAPK3,
DPAGT1, FMO4, ATG16L1, BAZ1A, ADSS2, BHLHE41, ARHGAP22, ANKHD1-EIF4EBP3, GAN, PGCKA1, CIB2, CDKN2B-AS1, CLCN2, DNAJC22, EPAS1, FAM111B, DDAH2, CYP3A7, AQP7, CDK9, CAB39, ARL8B, GH2, VCF1, CCNA2,
ZFTRAF1, ABCC5, EMC1, CCDC117, EFNB2, DCLK3, CATSPER4, DAD1, GDE1, DMXL2, FICD, C20orf203, BICD2, CIMIP2C, GJC1, FLT3LG, ALAD, CCDC142, ELOVL7, CHD2, CXCL2, C15orf40, EPB42, ALDH1L2, CEP95,
CCDC7, ADAM9, ERBIN, FAM222A, CNTFR, CEP43, ADAMTS5, DDX11, ANXA2R, FBF1, AXDND1, ADAMTS7, DPP8, GDF11, BAK1, EHD4, CAGE1, CDC14B, BNIP3, CD276, C3orf18, FAM66C, CCNF, ACTB, CSHL1,
ESRRA, EEF2, CAB39L, CA14, CCNT2, CENPN, MRNIP, CASTOR1, ADPRS, ATP1B3, C5orf15, DBP, CDRT15P3, ATL3, EDN2, CBL, CCP110, EEIG2, ATMIN, ANKRD53, APRT, GATB, E2F5, COG1, BEND6,
FRS3, DRC2, ABCA2, TMEM267, BAD, CPEB3, ARL6IP1, CKS1B, ARFRP1, ALKBH5, BEST4, CXCL5, DUSP18, ASIC1, FSCN1, ANKRD11, HYCC1, BLOC1S3, CDR2L, ARHGAP5, AARS2, ARL3, ACTC1, GCHFR, FBXO7,
ARHGAP5-AS1, AAMP, AKAP8L, CCNE2, APAF1, FAM221A, BLID, MOSMO, FSCB, EIF2B4, ACKR3, ADAM15, COL5A2, ATXN7L2, ATP10D, AKR1A1, BCAR3, CLEC11A, AFG3L2, GLI1, FSD1L, EPOP, FAM167B, CHD4, CDK17,
CX3CL1, ANKRD31, CFAP69, FA2H, C14orf119, BLM, ARHGEF40, DSN1, CLDN23, ERGIC3, APP, CIDEB, CD82, BRF2, ELOVL2, ATAD1, CT45A6, EFHD1, FOXS1, FUT8, CLCN3, FIS1, GALNT12, CRYM, FBL,
DMPK, GK5, DFFB, ARRDC3, ARMC12, BTF3, CCDC88C, DENR, BAG3, FSTL4, ELMO3, COBLL1, ABHD5, FCHO2, EML5, EIF4H, ALOXE3, F11R, BOLA3, CERCAM, CAPZA2, ACOX1, ETV6, ABI3BP, ARF6,
CENPC, ABCB10, GLCE, CLXN, CMTM3, FLOT2, ODR4, EMP2, FRY, CDS2, AP3B1, CBY3, ARHGEF39, BEND3, BHLHE40, NAXD, C2CD5, KCNJ5-AS1, EGFR, ACOT12, FBXO48, CDC26, ETV1, F10, EXOSC4,
AMZ1, BCL2L13, ANAPC2, DHRS4, GGA3, CEP76, FAM8A1, ACTA2, CSNK1A1, CCDC178, ASAH1, BCS1L, ACAP3, CYBRD1, CIART, AOC2, ADM, CD58, CSRNP1, ARL2, ANKRD13B, FRK, CRACR2A, ENOX1, CDC42BPG,
C1GALT1, CNTROB, CCDC110, FIGN, CEACAM1, ENTPD7, BDNF, DEPTOR, DYNLL2, ABCF2, ASGR1, CIZ1, ERMN, ADAMTS9-AS2, BBS1, DVL1, STMP1, DEF8, DAPK2, ADAMTS2, BRAF, ELMOD1, CDCA7, BMPR1B, BIVM,
CCDC42, BACH2, CCR1, CREBZF, AFF1, CFAP61, DDX23, DNAAF1, CCDC80, GJC3, CALHM5, CFAP418, CDIPT, FAM76B, ADCYAP1, APOBEC1, COG2, CTSO, ABCD1, VPS35L, ADGRB2, ATP6V0A1, GALNT2, ACAD8, ADAMTS14,
CASP2, FAM229B, CPNE2, CUTC, ANKRD13D, FDX1, CIB1, DUSP12, ADNP, GAK, AGBL3, EIF4E, BRWD3, BCAP31, RTL10, ARMC5, DLC1, ATP6V0E2, DHRS13, CEACAM3, GDAP1L1, BRAP, CATIP, FLRT3, GALE,
ETS2, DDX60, EPOR, CFAP184, DBNDD1, CFAP68, CFAP77, ADAM32, FBXO4, AMFR, CEACAM5, FAM50B, GON7, ABCA1, DIO3, DHX34, FBXO42, CATSPERT, BIN1, APOBEC3C, DMAC2, CAPN1, CASP3, ALG5, CEP104,
DCUN1D4, FES, FAM222B, ARHGAP19-SLIT1, GDF5, AASDHPPT, DGKA, CGRRF1, BAP1, FAM184A, EOGT, CDH24, GAB1, CPNE3, GATAD2A, CD80, EIF4EBP1, CATSPERD, CLEC12B, CBLN2, BAMBI, COPS5, CYC1, DAB1, ATM,
G6PC3, RTL8A, EMC9, DUSP11, ESYT2, COL6A4P1, GAPVD1, ATOH8, EID2, POPDC1-AS1, EIF5B, CCDC59, POU2AF3, ENOSF1, CCN1, ADAMTSL5, ASS1, FNDC5, FAM177B, GALK1, FSCN2, DIRC3, ELK4, CNPY1, AKR7A2P1,
COQ10B, EPB41L2, DDIT3, SPMIP4, EXOSC3, C12orf57, BARX2, ARHGEF16, CENPO, TRAPPC14, ANKRD37, FYB2, CNOT10, CELF1, DPEP1, DNAJC11, ARB2A, SPINDOC, C21orf58, DNER, CDC20B, CACNA1C, CACNG7, ABCB8, GGT8P,
CCDC171, FAM171B, YJU2, DCUN1D3, CHST13, SLIRP-OT1, GAB2, CEP70, BNIP3L, FMNL3, ALK, F2RL1, TAFA3, INAVA, CA2, DNMT3A, ARTN, FZD4, CXXC1, EHD1, C17orf75, EVC2, ABR, CNPPD1, ASB6,
FLVCR2, APOO, CPT1C, GGNBP1, ANKRD50, AHSA1, TRIR, DEF6, ATG16L2, FAM156A, CD55, CARD9, DCTN2, EPM2A, ANAPC11, COA1, AK9, GAS6, DDX41, BICDL1, DENND1C, BPTF, DNAH7, CD46, GFER,
DEFB132, FBN2, CASTOR3P, EARS2, ECD, CXorf66, DGKD, CTDSP1, BRMS1, DCAF17, DLL3, ATL1, C1QL1, ANKRD13C, BDNF-AS, DIRAS3, GDF9, ALCAM, ARMH4, ACTL6A, ABITRAM, CCT3, CLU, DZIP1L, ALYREF,
ARHGAP12, ARF5, CYRIB, TLCD3B, CXorf58, CEP19, CCDC107, CASP9, FARS2, ANO9, DENND1B, ANKRD20A3P, EXOSC6, COMMD6, INKA2, C1RL, CYTH3, CUX1, CXXC5, AMER1, ARIH2, FHOD1, ABT1, GAREM1, GCH1,
COMMD8, ATF4, ACSF2, ELOF1, CD274, DNAJA4, AMIGO3, ATP6V0D1, ALG10, CREG2, APBA1, ANKIB1, FAM227B, ATP6V0B, CHCHD4, EMILIN3, GGTA1P, FNBP1, GALNT4, BRD7, CREB3L2, EGFLAM, ATXN7L3, CSPP1, MINDY2,
EPM2AIP1, EXOC5, CYREN, FAF2, ENOPH1, CACNA2D1, BCL2, FBXL19-AS1, ARHGAP30, ELMO1, BAG1, EVI5L, CSDE1, CWC27, BTG2, FOXL2NB, ACTR3C, ANKRD20A2P, CYP26C1, HYCC2, CYBC1, FBXL14, DNAAF2, CDK2AP1, BASP1,
FKBP10, BAIAP2L1, MRM2, ARL15, CSNK1G1, ACER2, DPH7, CAD, CDC16, ABCE1, CDKN2A-AS1, ERCC6, FBXO43, BRD4, CBR4, FIG4, C12orf56, ATP5MJ, GHR, DGCR6, DECR1, CENPV, ARRB2, CRYBG1, ELMOD2,
ENTPD4, ADAMTS12, ARFGAP2, ELL3, FZD8, ACOT11, ABHD18, ACSL3, COX7A2L, FBXL8, LRATD2, CHGB, GALNT16, FAM167A, CALM2, ACOT13, ESAM, MUCL3, BZW1, GALNT10, CCDC87, ENPP1, EXTL3, BTBD7, CCDC85A,
CDC14A, FTSJ3, FBXO33, BAHCC1, B3GALNT2, CES3, CCDC9B, GLIPR2, CORO2B, GALR2, DOCK5, ATP8B2, CRYZ, LINC01621, CDC42SE2, BOLA3-DT, APOA1, CNN3, DLG4, DNAJC16, FAM241B, FAM107A, DUSP3, EPHB2, FIGLA,
CCDC68, CDKN3, EXOSC8, ANKRD36B, ANKHD1, COPZ2, CAMLG, CHST11, BTBD17, ACIN1, AJM1, DNM1, CTHRC1, RRM2, CCDC6, CCDC83, ADCY4, GARIN1A, TSPOAP1, AQP6, PCOTH, EPHB3, C2CD4A, AP5M1, CDV3,
AANAT, CCNB2, C12orf71, DAAM1, CENPF, GDF15, BMF, ATP6V0E1, CYB5A, ANKRD17, DDX20, BRI3BP, ALG1L1P, EI24

Set: CTCF_fibroblast of villous mesenchyme_hg19_1
